# PMC3255547-supp 007401 DMM007401TableS3.xls-SRBCT up-Unnamed 4

Organism: Homo sapiens
Source: Enrichr library Rummagene signatures
Set type: gene sets mined from supplementary tables of open-access papers
Resource: https://rummagene.com/

Labelled up (91):
- POU3F1 (POU class 3 homeobox 1)
- MR1 (major histocompatibility complex, class I-related)
- KRT17 (keratin 17)
- CD82 (CD82 molecule)
- CTSL (cathepsin L)
- TSHZ2 (teashirt zinc finger homeobox 2)
- CTSV (cathepsin V)
- ELAVL3 (ELAV like RNA binding protein 3)
- HES3 (hes family bHLH transcription factor 3)
- APBA2 (amyloid beta precursor protein binding family A member 2)
- LNX2 (ligand of numb-protein X 2)
- ARF4 (ARF GTPase 4)
- SEMA5A (semaphorin 5A)
- ELMO1 (engulfment and cell motility 1)
- OLIG2 (oligodendrocyte transcription factor 2)
- SOX2 (SRY-box transcription factor 2)
- NOTCH3 (notch receptor 3)
- TIPARP (TCDD inducible poly(ADP-ribose) polymerase)
- CADM3 (cell adhesion molecule 3)
- C7 (complement C7)
- SLMAP (sarcolemma associated protein)
- FGFR4 (fibroblast growth factor receptor 4)
- INSM1 (INSM transcriptional repressor 1)
- MSANTD3-TMEFF1 (MSANTD3-TMEFF1 readthrough)
- GPX1 (glutathione peroxidase 1)
- SCG3 (secretogranin III)
- SIM1 (SIM bHLH transcription factor 1)
- LGALS1 (galectin 1)
- SWAP70 (switching B cell complex subunit SWAP70)
- PTPRN2 (protein tyrosine phosphatase receptor type N2)
- FABP6 (fatty acid binding protein 6)
- NKX2-2 (NK2 homeobox 2)
- ETV4 (ETS variant transcription factor 4)
- NDRG3 (NDRG family member 3)
- MAPT (microtubule associated protein tau)
- GPM6B (glycoprotein M6B)
- SLC1A2 (solute carrier family 1 member 2)
- TNR (tenascin R)
- SLAIN1 (SLAIN family member 1)
- HES6 (hes family bHLH transcription factor 6)
- CIB2 (calcium and integrin binding family member 2)
- CERCAM (cerebral endothelial cell adhesion molecule)
- SYT11 (synaptotagmin 11)
- RUFY3 (RUN and FYVE domain containing 3)
- GPM6A (glycoprotein M6A)
- SYP (synaptophysin)
- GNG3 (G protein subunit gamma 3)
- PPP1R14B (protein phosphatase 1 regulatory inhibitor subunit 14B)
- PADI2 (peptidyl arginine deiminase 2)
- RUNDC3A (RUN domain containing 3A)
- CADM4 (cell adhesion molecule 4)
- SOX3 (SRY-box transcription factor 3)
- RGCC (regulator of cell cycle)
- ATP1B3 (ATPase Na+/K+ transporting subunit beta 3)
- HEXB (hexosaminidase subunit beta)
- PACSIN1 (protein kinase C and casein kinase substrate in neurons 1)
- CLDN6 (claudin 6)
- ETV5 (ETS variant transcription factor 5)
- SMOC2 (SPARC related modular calcium binding 2)
- JUNB (JunB proto-oncogene, AP-1 transcription factor subunit)
- HAPLN1 (hyaluronan and proteoglycan link protein 1)
- SPRY4 (sprouty RTK signaling antagonist 4)
- SOX9 (SRY-box transcription factor 9)
- BACE1 (beta-secretase 1)
- TSPAN7 (tetraspanin 7)
- TRAF7 (TNF receptor associated factor 7)
- SIX6 (SIX homeobox 6)
- KLC1 (kinesin light chain 1)
- CYP2C19 (cytochrome P450 family 2 subfamily C member 19)
- IMPG1 (interphotoreceptor matrix proteoglycan 1)
- CRIP2 (cysteine rich protein 2)
- FABP7 (fatty acid binding protein 7)
- CYP2C9 (cytochrome P450 family 2 subfamily C member 9)
- NOVA1 (NOVA alternative splicing regulator 1)
- OLFM2 (olfactomedin 2)
- EFHD1 (EF-hand domain family member D1)
- CYP2C18 (cytochrome P450 family 2 subfamily C member 18)
- ASCL1 (achaete-scute family bHLH transcription factor 1)
- POU3F3 (POU class 3 homeobox 3)
- TSPAN2 (tetraspanin 2)
- APLNR (apelin receptor)
- ATP1A1 (ATPase Na+/K+ transporting subunit alpha 1)
- RGMA (repulsive guidance molecule BMP co-receptor a)
- NFIX (nuclear factor I X)
- TMEFF1 (transmembrane protein with EGF like and two follistatin like domains 1)
- KCTD12 (potassium channel tetramerization domain containing 12)
- PKP3 (plakophilin 3)
- SALL2 (spalt like transcription factor 2)
- MSI1 (musashi RNA binding protein 1)
- DLL1 (delta like canonical Notch ligand 1)
- PKNOX2 (PBX/knotted 1 homeobox 2)

Study: PMC3255547
